Gene list: COV434
Species: Homo sapiens
Database: Harmonizome dataset CCLE Cell Line Gene CNV Profiles
Description: cell line derived from ovary (Cancer Cell Line Encyclopedia)
Set type: cell line
Association: gene-cell line associations by copy number variation of gene across cell lines
Measurement: copy number variation by microarray

High copy number (11):
- SMYD3 (SET and MYND domain containing 3)
- SNTG2 (syntrophin gamma 2)
- KATNIP (katanin interacting protein)
- YTHDC1 (YTH N6-methyladenosine RNA binding protein C1)
- GSTT4 (glutathione S-transferase theta 4)
- TAF5 (TATA-box binding protein associated factor 5)
- FGGY (FGGY carbohydrate kinase domain containing)
- MIR1307 (microRNA 1307)
- ATP5MK (ATP synthase membrane subunit k)
- PDCD11 (programmed cell death 11)
- CDH13 (cadherin 13)

Low copy number (14):
ZBTB46, SH3GL3, CXCL13, MAPKAPK2, BOD1L1, SYCP2L, MIR548F2, PDGFD, CAMK1D, AGMO, CFHR4, CDH4, KANSL1, VLDLR-AS1
